Organism: Bos taurus
Source: Gene Ontology annotations
Aspect: biological process
Evidence codes: IEA electronic annotation

Genes annotated directly (1):
- SLC1A1 (solute carrier family 1 member 1): involved in, IEA

GO term: conditioned place preference
The associative learning process by which an animal learns and remembers an association between a neutral, unchanging environment and a putatively rewarding, internal state produced by a xenobiotic or drug.
Identifier: GO:1990708
Parent terms: is a associative learning
